Brain_Lastowska07_49genes
Homo sapiens, GeneSigDB

Table 3. Genes identified in this study previously implicated in cancer Genes that are underlined were identi?ed by two or more probes. a References are listed in Supplementary Materia

Tissue: Brain
Study organism: Human
Platform: affy_U133Plus2
Source paper: PMID 17533364, Table31

Genes (48):
- ANAPC11 (anaphase promoting complex subunit 11)
- ATP5ME (ATP synthase membrane subunit e)
- BEND4 (BEN domain containing 4)
- BIRC5 (baculoviral IAP repeat containing 5)
- BRCA1 (BRCA1 DNA repair associated)
- BRIP1 (BRCA1 interacting DNA helicase 1)
- CAMTA1 (calmodulin binding transcription activator 1)
- CTBP1 (C-terminal binding protein 1)
- DDX1 (DEAD-box helicase 1)
- DHX15 (DEAH-box helicase 15)
- EIF4A3 (eukaryotic translation initiation factor 4A3)
- ETV4 (ETS variant transcription factor 4)
- FABP3 (fatty acid binding protein 3)
- GAK (cyclin G associated kinase)
- GREB1 (growth regulating estrogen receptor binding 1)
- JMJD6 (jumonji domain containing 6, arginine demethylase and lysine hydroxylase)
- KPNA2 (karyopherin subunit alpha 2)
- LPIN1 (lipin 1)
- LUC7L3 (LUC7 like 3 pre-mRNA splicing factor)
- LYAR (Ly1 antibody reactive)
- MACF1 (microtubule actin crosslinking factor 1)
- MED28 (mediator complex subunit 28)
- MRPL58 (mitochondrial ribosomal protein L58)
- MRPS7 (mitochondrial ribosomal protein S7)
- NCAPG (non-SMC condensin I complex subunit G)
- NME1-NME2 (NME1-NME2 readthrough)
- NSD2 (nuclear receptor binding SET domain protein 2)
- ODC1 (ornithine decarboxylase 1)
- P4HB (prolyl 4-hydroxylase subunit beta)
- PACRGL (parkin coregulated like)
- PRDM2 (PR/SET domain 2)
- PRKACB (protein kinase cAMP-activated catalytic subunit beta)
- PRKCZ (protein kinase C zeta)
- PYCR1 (pyrroline-5-carboxylate reductase 1)
- RAB3B (RAB3B, member RAS oncogene family)
- RBPJ (recombination signal binding protein for immunoglobulin kappa J region)
- RNF11 (ring finger protein 11)
- RRM2 (ribonucleotide reductase regulatory subunit M2)
- SH3GLB1 (SH3 domain containing GRB2 like, endophilin B1)
- SLBP (stem-loop histone mRNA binding protein)
- SLC25A10 (solute carrier family 25 member 10)
- SMIM20 (small integral membrane protein 20)
- SRSF2 (serine and arginine rich splicing factor 2)
- TACC3 (transforming acidic coiled-coil containing protein 3)
- TAF1B (TATA-box binding protein associated factor, RNA polymerase I subunit B)
- TK1 (thymidine kinase 1)
- TMEM97 (transmembrane protein 97)
- UGDH (UDP-glucose 6-dehydrogenase)
